lowering
Homo sapiens, Harmonizome dataset GeneRIF Biological Term Annotations

Set type: biological term
Association: gene-biological term associations from literature-supported statements describing functions of genes
Measurement: association by literature curation

Genes (115):
- TGFB1 (transforming growth factor beta 1)
- NFE2L2 (NFE2 like bZIP transcription factor 2)
- MIR320A (microRNA 320a)
- GNAI2 (G protein subunit alpha i2)
- UGT2B7 (UDP glucuronosyltransferase family 2 member B7)
- CBLL1 (Cbl proto-oncogene like 1)
- PCSK9 (proprotein convertase subtilisin/kexin type 9)
- SFRP2 (secreted frizzled related protein 2)
- ADM (adrenomedullin)
- FGB (fibrinogen beta chain)
- TXN (thioredoxin)
- RUNX1 (RUNX family transcription factor 1)
- PRKCD (protein kinase C delta)
- APOE (apolipoprotein E)
- ABCA1 (ATP binding cassette subfamily A member 1)
- HLA-B (major histocompatibility complex, class I, B)
- MSH6 (mutS homolog 6)
- UCP3 (uncoupling protein 3)
- MAPT (microtubule associated protein tau)
- SLC2A2 (solute carrier family 2 member 2)
- MIR494 (microRNA 494)
- ADIPOQ (adiponectin, C1Q and collagen domain containing)
- APOA5 (apolipoprotein A5)
- CDH1 (cadherin 1)
- ERCC6L (ERCC excision repair 6 like DNA helicase)
- FABP4 (fatty acid binding protein 4)
- IGFBP3 (insulin like growth factor binding protein 3)
- PTH (parathyroid hormone)
- GNAZ (G protein subunit alpha z)
- STAT5A (signal transducer and activator of transcription 5A)
- KCNE1 (potassium voltage-gated channel subfamily E regulatory subunit 1)
- NKX3-1 (NK3 homeobox 1)
- LYRM1 (LYR motif containing 1)
- IRS1 (insulin receptor substrate 1)
- DEFB103B (defensin beta 103B)
- LPL (lipoprotein lipase)
- HAMP (hepcidin antimicrobial peptide)
- NPY (neuropeptide Y)
- NF2 (NF2, moesin-ezrin-radixin like (MERLIN) tumor suppressor)
- ITGB1 (integrin subunit beta 1)
- CLCA1 (chloride channel accessory 1)
- CD177 (CD177 molecule)
- LEKR1 (leucine, glutamate and lysine rich 1)
- ETV6 (ETS variant transcription factor 6)
- ACACB (acetyl-CoA carboxylase beta)
- UGT1A9 (UDP glucuronosyltransferase family 1 member A9)
- MCL1 (MCL1 apoptosis regulator, BCL2 family member)
- CYP2C9 (cytochrome P450 family 2 subfamily C member 9)
- PIK3C2A (phosphatidylinositol-4-phosphate 3-kinase catalytic subunit type 2 alpha)
- FBXO7 (F-box protein 7)
- SLC47A1 (solute carrier family 47 member 1)
- ITGB3 (integrin subunit beta 3)
- SLCO1B1 (solute carrier organic anion transporter family member 1B1)
- SCN5A (sodium voltage-gated channel alpha subunit 5)
- VAMP8 (vesicle associated membrane protein 8)
- TTN (titin)
- APOA1 (apolipoprotein A1)
- SLC22A1 (solute carrier family 22 member 1)
- APP (amyloid beta precursor protein)
- RBP4 (retinol binding protein 4)
- KCNQ1 (potassium voltage-gated channel subfamily Q member 1)
- IL6 (interleukin 6)
- ICAM1 (intercellular adhesion molecule 1)
- GAPDH (glyceraldehyde-3-phosphate dehydrogenase)
- CXCL8 (C-X-C motif chemokine ligand 8)
- ESR1 (estrogen receptor 1)
- SCN9A (sodium voltage-gated channel alpha subunit 9)
- GIPC1 (GIPC PDZ domain containing family member 1)
- LPA (lipoprotein(a))
- LSS (lanosterol synthase)
- G6PD (glucose-6-phosphate dehydrogenase)
- ACE (angiotensin I converting enzyme)
- APOB (apolipoprotein B)
- KIF6 (kinesin family member 6)
- BACE1 (beta-secretase 1)
- ANGPTL4 (angiopoietin like 4)
- STAT5B (signal transducer and activator of transcription 5B)
- REN (renin)
- LIPC (lipase C, hepatic type)
- GSTM2 (glutathione S-transferase mu 2)
- WNT5A (Wnt family member 5A)
- TAS2R50 (taste 2 receptor member 50)
- SERPINE1 (serpin family E member 1)
- SNCA (synuclein alpha)
- CETP (cholesteryl ester transfer protein)
- IGF1 (insulin like growth factor 1)
- KRAS (KRas proto-oncogene, GTPase)
- AGT (angiotensinogen)
- HLA-DPB1 (major histocompatibility complex, class II, DP beta 1)
- GHRL (ghrelin and obestatin prepropeptide)
- PTCD3 (pentatricopeptide repeat domain 3)
- MCOLN2 (mucolipin TRP cation channel 2)
- RELA (RELA proto-oncogene, NF-kB subunit)
- PECAM1 (platelet and endothelial cell adhesion molecule 1)
- TGFBR2 (transforming growth factor beta receptor 2)
- PPARA (peroxisome proliferator activated receptor alpha)
- BCL2L1 (BCL2 like 1)
- CCNL1 (cyclin L1)
- ADRA2C (adrenoceptor alpha 2C)
- IL1B (interleukin 1 beta)
- APLN (apelin)
- LYZ (lysozyme)
- IDH1 (isocitrate dehydrogenase (NADP(+)) 1)
- MIR203A (microRNA 203a)
- CTSD (cathepsin D)
- SLC2A1 (solute carrier family 2 member 1)
- CYLD (CYLD lysine 63 deubiquitinase)
- BBC3 (BCL2 binding component 3)
- BIRC5 (baculoviral IAP repeat containing 5)
- GPT (glutamic--pyruvic transaminase)
- FGF21 (fibroblast growth factor 21)
- KCNH2 (potassium voltage-gated channel subfamily H member 2)
- LDLR (low density lipoprotein receptor)
- INS (insulin)
- PRKAG2 (protein kinase AMP-activated non-catalytic subunit gamma 2)
